Adenocarcinoma of lung
Homo sapiens, Harmonizome dataset CTD Gene-Disease Associations

Link: http://ctdbase.org/detail.go?type=disease&acc=MESH:C538231
Set type: disease
Association: gene-disease associations by manual literature curation
Measurement: association by literature curation

Genes (94):
- BRAF (B-Raf proto-oncogene, serine/threonine kinase)
- EML4 (EMAP like 4)
- OGG1 (8-oxoguanine DNA glycosylase)
- HSPB1 (heat shock protein family B (small) member 1)
- ATP5PD (ATP synthase peripheral stalk subunit d)
- JUNB (JunB proto-oncogene, AP-1 transcription factor subunit)
- ALK (ALK receptor tyrosine kinase)
- ALB (albumin)
- EIF2B4 (eukaryotic translation initiation factor 2B subunit delta)
- LMNA (lamin A/C)
- ERP29 (endoplasmic reticulum protein 29)
- SFN (stratifin)
- ANXA5 (annexin A5)
- ANXA1 (annexin A1)
- HMGB2 (high mobility group box 2)
- CLPTM1L (CLPTM1 like)
- APOA1 (apolipoprotein A1)
- MAP2K1 (mitogen-activated protein kinase kinase 1)
- CAPG (capping actin protein, gelsolin like)
- GNG11 (G protein subunit gamma 11)
- HSD17B10 (hydroxysteroid 17-beta dehydrogenase 10)
- XPC (XPC complex subunit, DNA damage recognition and repair factor)
- EIF2B5 (eukaryotic translation initiation factor 2B subunit epsilon)
- PIK3CA (phosphatidylinositol-4,5-bisphosphate 3-kinase catalytic subunit alpha)
- MSH3 (mutS homolog 3)
- TF (transferrin)
- TP63 (tumor protein p63)
- FOXO3 (forkhead box O3)
- MSH6 (mutS homolog 6)
- ROS1 (ROS proto-oncogene 1, receptor tyrosine kinase)
- APOBEC3B (apolipoprotein B mRNA editing enzyme catalytic subunit 3B)
- ENO1 (enolase 1)
- ALDOA (aldolase, fructose-bisphosphate A)
- SOD2 (superoxide dismutase 2)
- EGFR (epidermal growth factor receptor)
- KRAS (KRas proto-oncogene, GTPase)
- AHR (aryl hydrocarbon receptor)
- ERCC1 (ERCC excision repair 1, endonuclease non-catalytic subunit)
- EGF (epidermal growth factor)
- RELA (RELA proto-oncogene, NF-kB subunit)
- GADD45A (growth arrest and DNA damage inducible alpha)
- RB1 (RB transcriptional corepressor 1)
- MAPK3 (mitogen-activated protein kinase 3)
- STAT3 (signal transducer and activator of transcription 3)
- FAS (Fas cell surface death receptor)
- TYMS (thymidylate synthetase)
- MAPK1 (mitogen-activated protein kinase 1)
- MMP9 (matrix metallopeptidase 9)
- EPCAM (epithelial cell adhesion molecule)
- TGFA (transforming growth factor alpha)
- AKT1 (AKT serine/threonine kinase 1)
- TERT (telomerase reverse transcriptase)
- FGF2 (fibroblast growth factor 2)
- CDKN1A (cyclin dependent kinase inhibitor 1A)
- IL6 (interleukin 6)
- MYC (MYC proto-oncogene, bHLH transcription factor)
- CCND1 (cyclin D1)
- BTG3 (BTG anti-proliferation factor 3)
- PLAU (plasminogen activator, urokinase)
- CDK1 (cyclin dependent kinase 1)
- BMP4 (bone morphogenetic protein 4)
- IL1B (interleukin 1 beta)
- ITGA2 (integrin subunit alpha 2)
- CYP1A2 (cytochrome P450 family 1 subfamily A member 2)
- NFKBIA (NFKB inhibitor alpha)
- TGFB1 (transforming growth factor beta 1)
- BIRC5 (baculoviral IAP repeat containing 5)
- H2AX (H2A.X variant histone)
- CXCL8 (C-X-C motif chemokine ligand 8)
- CDKN1B (cyclin dependent kinase inhibitor 1B)
- XIAP (X-linked inhibitor of apoptosis)
- CCNB1 (cyclin B1)
- NEDD9 (neural precursor cell expressed, developmentally down-regulated 9)
- JUN (Jun proto-oncogene, AP-1 transcription factor subunit)
- BRCA1 (BRCA1 DNA repair associated)
- VEGFC (vascular endothelial growth factor C)
- BCL2 (BCL2 apoptosis regulator)
- AREG (amphiregulin)
- IL12A (interleukin 12A)
- ERBB2 (erb-b2 receptor tyrosine kinase 2)
- PTGS2 (prostaglandin-endoperoxide synthase 2)
- RECK (reversion inducing cysteine rich protein with kazal motifs)
- CAV1 (caveolin 1)
- TP53 (tumor protein p53)
- TFAP2A (transcription factor AP-2 alpha)
- TNFRSF10B (TNF receptor superfamily member 10b)
- PRKCD (protein kinase C delta)
- CYP3A4 (cytochrome P450 family 3 subfamily A member 4)
- RAF1 (Raf-1 proto-oncogene, serine/threonine kinase)
- MMP2 (matrix metallopeptidase 2)
- AURKA (aurora kinase A)
- PRKCA (protein kinase C alpha)
- ATG5 (autophagy related 5)
- AK2 (adenylate kinase 2)
